Kinase: EPHA2 (EPH receptor A2)
Species: Homo sapiens
Database: KEA3, PhosphoSitePlus 2021 library
Content: substrates from PhosphoSitePlus

Substrates (2):
CLDN4, EPHA2
